Set: photosystem ii
Species: Homo sapiens
Database: Harmonizome dataset COMPARTMENTS Text-mining Protein Localization Evidence Scores
Description: A photosystem that contains a pheophytin-quinone reaction center with associated accessory pigments and electron carriers. In cyanobacteria and chloroplasts, in the presence of light, PSII functions as a water-plastoquinone oxidoreductase, transferring electrons from water to plastoquinone, whereas other photosynthetic bacteria carry out anoxygenic photosynthesis and oxidize other compounds to re-reduce the photoreaction center. (Gene Ontology, GO_0009523)
Set type: cellular component
Association: protein-cellular component associations from automated text-mining of biomedical literature
Measurement: association by text-mining

Genes (188):
BFSP2, SPX, CYP26A1, ARPP21, SH3TC2, YME1L1, SAMHD1, SMAD4, SOD2, CAT, CPA1, DECR1, GPR152, TSPO, MGAM, GSR, CPA2, PCK2, PCK1, NOL9, BLID, FDXR, FBP1, TXN, MDH1,
MDH2, ATP5PO, EFS, PPOX, CLEC3A, CLEC2B, CLEC10A, FES, ITGA2, MED4, KRT86, HTRA1, HPD, GMPPB, RUNX1T1, SRI, TAS1R1, CDSN, ANGPTL6, DHX9, ALDH18A1, CLPP, PSD4, AURKAIP1, CACNB4,
UQCRFS1, PPP1R14A, HAO1, HAO2, BLVRB, NPDC1, TRO, DNAH8, PDSS1, XPNPEP1, INF2, PC, ZBTB48, PAF1, PSD3, LRRC25, GLUL, YJU2B, TGM1, TSKU, POGK, CDIP1, PTGDR, FECH, OR2AG1,
SNRNP40, CELSR3, DHRS2, PSG1, NOC2L, CELA2A, MN1, CAMTA1, CFH, SPMAP2, HSPD1, PERP, TP53INP1, ME1, ATP5PF, GLDC, EIF5A, DNPH1, C3orf18, TCEA2, GNAL, CCDC62, RPL22, COG8, PRSS30P,
UNK, MIDN, PGP, ATP12A, ATP4A, PATZ1, ADRA1D, FDPS, CTU1, RNF19B, HSPA4, ARHGEF19, GAPDH, ME3, PRRC2A, NADK, LAP3, STOM, PLA2G1B, IGHG1, MCM8, RHOA, LRP10, APC2, TKT,
PXT1, FCGR3B, CARS1, LRRC4C, ME2, PGAP3, ATP6V1A, PER2, ZBTB17, PRKACB, SPIN3, RPS19, CDIPT, MESD, NME3, IFITM1, PAPSS1, GSX1, CRYZ, UBE2D4, FBP2, NCR3, NME4, CYP4B1, GFM2,
NETO2, GUSB, LGALS3BP, ID1, TALDO1, LRP5, GPANK1, SLC25A3, CLPB, NQO2, UBE2E1, NAA30, FLT1, LPO, ADAMTS2, REL, FLNB, AKTIP, LRP4, PPCS, TPI1, ALB, PIGY, UBE2T, SPTA1,
SMS, HSPB8, HMBS, PRDX6, RPS14, TRIM10, GSTA3, GSTA2, GSTA4, PRODH, GSTA1, TRIM26, CXXC5
